GO term: ursodeoxycholate 7-beta-dehydrogenase (NAD+) activity
Species: Mus musculus
Database: Gene Ontology annotations
Description: Catalysis of the reaction: NAD+ + ursodeoxycholate = 7-oxolithocholate + H+ + NADH.
Identifier: GO:0106283
Parent terms: is a steroid dehydrogenase activity, acting on the CH-OH group of donors, NAD or NADP as acceptor
Aspect: molecular function
Evidence codes: IEA electronic annotation; ISO sequence orthology; ISS sequence or structural similarity

Genes annotated directly (1):
- Hsd17b10 (hydroxysteroid (17-beta) dehydrogenase 10): enables, ISS; IEA; ISO
